ribonucleoside-diphosphate reductase activity, glutaredoxin disulfide as acceptor
Bos taurus, Gene Ontology annotations

Catalysis of the reaction: 2'-deoxyribonucleoside diphosphate + glutaredoxin disulfide + H2O = ribonucleoside diphosphate + glutaredoxin.

Identifier: GO:0036175
Parent terms: is a ribonucleoside-diphosphate reductase activity
Aspect: molecular function
Evidence codes: IEA electronic annotation

Genes annotated directly (1):
- RRM1 (ribonucleotide reductase catalytic subunit M1): contributes to, IEA
